retinitis pigmentosa 60
Homo sapiens, Rat Genome Database disease ontology annotations

A retinitis pigmentosa that has material basis in mutation in the PRPF6 gene on chromosome 20q13.33.

Identifier: DOID:0110411
Synonyms: RP60
Parent terms: is a autosomal dominant disease; is a retinitis pigmentosa
Evidence codes: IAGP association of genotype and phenotype

Genes annotated directly (1):
- PRPF6 (pre-mRNA processing factor 6): IAGP from OMIM; IAGP from ClinVar PMID:21549338; IAGP from ClinVar PMID:25741868; 1 more
